Organism: Homo sapiens
Source: Enrichr library Virus-Host PPI P-HIPSTer 2020
Set type: human proteins that interact, or are predicted to interact, with a virus or viral protein
Resource: http://phipster.org/

Genes (56):
- APP (amyloid beta precursor protein)
- ARRB2 (arrestin beta 2)
- ATM (ATM serine/threonine kinase)
- B2M (beta-2-microglobulin)
- BAG3 (BAG cochaperone 3)
- BRCA1 (BRCA1 DNA repair associated)
- CDK2 (cyclin dependent kinase 2)
- CHRNA1 (cholinergic receptor nicotinic alpha 1 subunit)
- CHRNA10 (cholinergic receptor nicotinic alpha 10 subunit)
- CHRNA9 (cholinergic receptor nicotinic alpha 9 subunit)
- CHRNB2 (cholinergic receptor nicotinic beta 2 subunit)
- CSNK2A1 (casein kinase 2 alpha 1)
- CTLA4 (cytotoxic T-lymphocyte associated protein 4)
- CTNNB1 (catenin beta 1)
- CUL1 (cullin 1)
- DDX3X (DEAD-box helicase 3 X-linked)
- DHX9 (DExH-box helicase 9)
- EGFR (epidermal growth factor receptor)
- ELAVL1 (ELAV like RNA binding protein 1)
- EP300 (EP300 lysine acetyltransferase)
- ESR1 (estrogen receptor 1)
- EZR (ezrin)
- FN1 (fibronectin 1)
- GRB2 (growth factor receptor bound protein 2)
- GSK3B (glycogen synthase kinase 3 beta)
- H4C1 (H4 clustered histone 1)
- HSP90AB1 (heat shock protein 90 alpha family class B member 1)
- HSPA5 (heat shock protein family A (Hsp70) member 5)
- ITGA4 (integrin subunit alpha 4)
- MSN (moesin)
- NPM1 (nucleophosmin 1)
- PHKG2 (phosphorylase kinase catalytic subunit gamma 2)
- PXN (paxillin)
- RAD23B (RAD23 nucleotide excision repair protein B)
- RB1 (RB transcriptional corepressor 1)
- RBL1 (RB transcriptional corepressor like 1)
- RBL2 (RB transcriptional corepressor like 2)
- SMAD3 (SMAD family member 3)
- SPTBN1 (spectrin beta, non-erythrocytic 1)
- SRC (SRC proto-oncogene, non-receptor tyrosine kinase)
- SRPK2 (SRSF protein kinase 2)
- STAT1 (signal transducer and activator of transcription 1)
- STAT3 (signal transducer and activator of transcription 3)
- SUMO2 (small ubiquitin like modifier 2)
- TARS1 (threonyl-tRNA synthetase 1)
- TERF1 (telomeric repeat binding factor 1)
- TERF2 (telomeric repeat binding factor 2)
- TP53 (tumor protein p53)
- TRGV3 (T cell receptor gamma variable 3)
- VCAM1 (vascular cell adhesion molecule 1)
- VCP (valosin containing protein)
- VHL (von Hippel-Lindau tumor suppressor)
- YWHAE (tyrosine 3-monooxygenase/tryptophan 5-monooxygenase activation protein epsilon)
- YWHAG (tyrosine 3-monooxygenase/tryptophan 5-monooxygenase activation protein gamma)
- YWHAQ (tyrosine 3-monooxygenase/tryptophan 5-monooxygenase activation protein theta)
- YWHAZ (tyrosine 3-monooxygenase/tryptophan 5-monooxygenase activation protein zeta)

Set: Hepatitis C virus subtype 2m full_polyprotein 1..3034
